Organism: Homo sapiens
Source: Enrichr library Pfam Domains 2019
Set type: genes whose proteins contain a domain or belong to a family
Resource: https://pfam.xfam.org/

Genes (25):
UBE2K, MARK1, RAD23A, UBQLN2, USP13, HUWE1, RAD23B, UBAC2, UBAC1, LATS1, UBQLN3, VPS13D, MARK2, UBXN1, NUB1, UBQLN1, TNRC6C, USP5, CBL, TDRD3, MARK3, MARK4, RHBDD3, UBASH3B, UBQLN4

Gene list: UBA
